Relations of Homo sapiens HAPLN1 in curated interaction databases, through Pathway Commons

HAPLN1 interacts with ACAN (HPRD) [PMID 12888576]; APP (BioGRID) [PMID 21832049]; FBXO6 (BioGRID) [PMID 32409323]; MAPT (IntAct) [PMID 26402096]; MMP10 (HPRD) [PMID 7694569]; MMP2 (HPRD) [PMID 7694569]; MMP3 (HPRD) [PMID 7694569]; MMP7 (HPRD) [PMID 7694569]; MMP9 (HPRD) [PMID 7694569]; PRNP (IntAct/BioGRID) [PMID 29791485]; VCAN (BioGRID/HPRD) [PMID 12888576].